Phenotype: absent intrahepatic inferior vena cava segment
Species: Mus musculus
Database: Mouse Genome Informatics, Mammalian Phenotype annotations of single-gene genotypes
Description: absence of the portion of the of inferior vena cava that connects to the hepatic veins
Identifier: MP:0013987
Parent terms: is a abnormal inferior vena cava morphology

Genes whose perturbation gives this phenotype (6):
- Rpgrip1l (Rpgrip1-like): Rpgrip1l<tm1a(EUCOMM)Wtsi>/Rpgrip1l<tm1a(EUCOMM)Wtsi>
- 1700067K01Rik (RIKEN cDNA 1700067K01 gene): 1700067K01Rik<tm2a(KOMP)Wtsi>/1700067K01Rik<tm2a(KOMP)Wtsi>
- B9d2 (B9 protein domain 2): B9d2<tm1a(EUCOMM)Wtsi>/B9d2<tm1a(EUCOMM)Wtsi>
- Chtop (chromatin target of PRMT1): Chtop<tm1a(EUCOMM)Wtsi>/Chtop<tm1a(EUCOMM)Wtsi>
- Morc2a (microrchidia 2A): Morc2a<em1(IMPC)Wtsi>/Morc2a<em1(IMPC)Wtsi>
- Cfap53 (cilia and flagella associated protein 53): Cfap53<em1(IMPC)Wtsi>/Cfap53<em1(IMPC)Wtsi>
